negative regulation of eosinophil extravasation
Rattus norvegicus, Gene Ontology annotations

Any process that stops, prevents or reduces the frequency, rate or extent of eosinophil extravasation.

Identifier: GO:2000420
Parent terms: is a negative regulation of cellular extravasation; is a negative regulation of eosinophil migration; is a regulation of eosinophil extravasation
Regulates: negatively regulates eosinophil extravasation
Aspect: biological process
Evidence codes: ISO sequence orthology; ISS sequence or structural similarity

Genes annotated directly (1):
- Ptger4 (prostaglandin E receptor 4): involved in, ISS; ISO
